# Dicumarol Action Pathway

Organism: Mus musculus
Source: PathWhiz, Enrichment Map gene sets
Note: members projected from human orthologs

Genes (20):
- Col1a1 (collagen, type I, alpha 1)
- F10 (coagulation factor X)
- F11 (coagulation factor XI)
- F12 (coagulation factor XII (Hageman factor))
- F13a1 (coagulation factor XIII, A1 subunit)
- F13b (coagulation factor XIII, beta subunit)
- F2 (coagulation factor II)
- F3 (coagulation factor III, tissue factor)
- F5 (coagulation factor V)
- F7 (coagulation factor VII)
- F8 (coagulation factor VIII)
- F9 (coagulation factor IX)
- Fga (fibrinogen alpha chain)
- Fgb (fibrinogen beta chain)
- Fgg (fibrinogen gamma chain)
- Ggcx (gamma-glutamyl carboxylase)
- Klkb1 (kallikrein B, plasma 1)
- Plat (plasminogen activator, tissue)
- Plg (plasminogen)
- Vkorc1 (vitamin K epoxide reductase complex, subunit 1)

Identifier: PW000313
